# regulation of cutin biosynthetic process

Organism: Arabidopsis thaliana
Source: Gene Ontology annotations
Aspect: biological process
Evidence codes: IEA electronic annotation; IMP mutant phenotype

Any process that modulates the frequency, rate or extent of cutin biosynthetic process.

Genes annotated directly (2):
- MYB106 (myb domain protein 106): involved in, IMP PMID:23709630; IEA
- MYB16 (myb domain protein 16): involved in, IMP PMID:23709630; IEA

Further genes annotated to more specific terms (4):
- ADAP (ARIA-interacting double AP2 domain protein)
- BDG1 (alpha/beta-Hydrolases superfamily protein)
- WRI1 (Integrase-type DNA-binding superfamily protein)
- WRI4 (Integrase-type DNA-binding superfamily protein)

Identifier: GO:1901957
Synonyms: regulation of cutin anabolism; regulation of cutin biosynthesis; regulation of cutin formation; regulation of cutin synthesis
Parent terms: is a regulation of macromolecule biosynthetic process
Regulates: regulates cutin biosynthetic process
Child terms with annotated genes: positive regulation of cutin biosynthetic process (4)
